# Phosphatidylcholine Biosynthesis

Organism: Mus musculus
Source: SMPDB, Enrichment Map gene sets
Note: members projected from human orthologs

Genes (6):
- Pisd (phosphatidylserine decarboxylase)
- Chka (choline kinase alpha)
- Pcyt1a (phosphate cytidylyltransferase 1, choline, alpha isoform)
- Pcyt2 (phosphate cytidylyltransferase 2, ethanolamine)
- Pemt (phosphatidylethanolamine N-methyltransferase)
- Cept1 (choline/ethanolaminephosphotransferase 1)

Identifier: SMP0014212
